Organism: Nakaseomyces glabratus CBS 138
Source: Gene Ontology annotations
Aspect: molecular function
Evidence codes: IEA electronic annotation

Genes annotated directly (1):
- CAGL0L09042g: enables, IEA

GO term: histone H4K5 acetyltransferase activity
Catalysis of the reaction: acetyl-CoA + histone H4 L-lysine (position 5) = CoA + histone H4 N6-acetyl-L-lysine (position 5).
Identifier: GO:0043995
Synonyms: histone acetylase activity (H4-K5 specific); histone acetyltransferase activity (H4-K5 specific); histone lysine N-acetyltransferase activity (H4-K5 specific)
Parent terms: is a histone H4 acetyltransferase activity
